Organism: Pseudomonas aeruginosa PAO1
Source: Gene Ontology annotations
Aspect: biological process
Evidence codes: IBA biological aspect of ancestor

Genes annotated directly (1):
- uvrB (excinuclease ABC subunit B): involved in, IBA

Further genes annotated to more specific terms (1):
- mfd (transcription-repair coupling factor)

GO term: nucleotide-excision repair, DNA damage recognition
The identification of lesions in DNA, such as pyrimidine-dimers, intrastrand cross-links, and bulky adducts. The wide range of substrate specificity suggests the repair complex recognizes distortions in the DNA helix.
Identifier: GO:0000715
Parent terms: is a chromosome organization; part of nucleotide-excision repair
Child terms with annotated genes: transcription-coupled nucleotide-excision repair, DNA damage recognition (1)
